Gene set: SP1 human tf ARCHS4 coexpression
Species: Homo sapiens
Database: Enrichr library ARCHS4 TFs Coexp
Set type: genes whose expression correlates most with the named gene across public RNA-seq samples
Resource: http://amp.pharm.mssm.edu/archs4

Genes (299):
WDR26 RAD23B SMC1A ARHGAP27 PCNX3 MYH9 NBEAL2 SUPT6H PREX1 PDS5A PPTC7 PACSIN2 DOCK2 NOTCH2 STAT5B SF1 PMPCB PPP6R1 PTBP1 SEPTIN9 WASH5P CHD8 PPP1R9B ANKHD1-EIF4EBP3 RNF169
SLC6A6 POM121 STAT6 TRAPPC10 U2AF2 AHCTF1 XPO6 VASP SPTLC2 MAP3K3 TNFRSF10C RASSF2 NUP210 TLR4 HUWE1 RESF1 PTAR1 NCKAP1L ATP11A CMTR1 ANP32A MXD1 TMEM164 TLR1 IQGAP1
BLTP2 ERGIC1 POLR1A EIF4B UBTF CTDSP1 MSN NUAK1 NCF2 MAML1 KDM5C TRIP12 IP6K3 ZDHHC20 SEC16A FRAT2 PTPN23 SMAP2 SLC45A4 SF3A1 LRP10 FGL2 CSF2RB STRN DNM2
MED12 ATXN2L MTPN SBNO2 KHNYN KPNB1 SETD1B SMCR8 RALGAPB AKAP13 KDM2A NDUFA5P3 MPEG1 RPS6KA1 LDB1 RP11-680L20.1 SNRNP200 IPO7 PRMT2IP GLYR1 HEYL TXNIP ADGRE5 ZDHHC18 SRCAP
KARS1 CLIP1 SENP3 MED13L DIAPH1 TRRAP ATXN7L3 TCF20 RCOR1 USP24 SMCHD1 VPS13D CDC42SE1 PRKCD SPOPL PBX2 NCOA2 MARK2 NOP9 ZNF740 ZBTB7B HNRNPUL1 EEF2 ACIN1 ARHGEF2
UHMK1 GMIP CBX1P3 HDGF PTBP3 RCC2 LCP1 FAM53B SMG5 MED13 LYN MNDA SMARCD2 TEP1 CBL SETX UBR4 PRPF8 LASP1 NIBAN1 TLN1 HCFC1 EFHD2 KMT2D ISY1-RAB43
SPEN EIF4G1 WIPF1 ASXL2 CASS4 TAOK2 TBC1D2B AXIN1 NSD1 TRIM25 MED7 TLR6 GANAB MBNL1 ERBIN PPP1R18 SRRM2 SSH2 AHNAK TRANK1 CTSS TBC1D14 RP11-315D13.1 LMNB1 AKT1
KDM3B NADK ICE1 USP19 SMG1 ARHGAP30 HNRNPL ERAP1 HNRNPUL2-BSCL2 MKNK2 SORL1 LRRK2 FBXL7 RP11-488L18.4 ARAP1 CCDC9B OGT MCL1 HIRA IGF2R GRK2 UBR5 ARHGEF11 TGOLN2 WDTC1
GIMAP8 MLEC ZNF664 CRK P2RY13 MBOAT1 MARF1 PPP1R10 N4BP1 SLK NUFIP2 CREBBP MAPK14 ZNF646 ADGRE3 PACS1 RP1-206D15.5 ATXN1L PRRC2A DDX17 KLF13 BRD2 TAP2 UBP1 PRKDC
PICALM HNRNPU ANXA11 MKI67 DYRK1A NUP205 GRK6 CHST15 IL17RA ZBED6 PTPRJ ADAR INPPL1 UPF1 CYP2R1 EP300 HTT LYST MTOR CDK12 AFF1 PCNX1 RASSF3 EHBP1L1 SPECC1L
SLC12A6 USP32 LARP1 CPSF7 THEMIS2 CTDSP2 EXOC1 ESYT2 HOMER1 ZNF592 PARP4 CNOT1 MYO9B ZFP91 GNA13 TLR8 MSL1 NUP153 KLF7 ATP11B JADE2 KDM7A ZZEF1 PTPRC GATAD2A
CSK APH1A CEP164 FBRS PIEZO1 GCN1 WNK1 ZNF217 PTP4A2 BAZ2A DDX42 MAP3K1 DOCK8 ZDHHC5 AKNA EVI2B SP3 EP400P1 FAM120A DIDO1 SERBP1P5 ELK4 NR2C2 SH3BP5L
